GO term: neutrophil migration
Species: Xenopus tropicalis
Database: Gene Ontology annotations
Description: The movement of a neutrophil within or between different tissues and organs of the body.
Identifier: GO:1990266
Parent terms: is a granulocyte migration
Child terms with annotated genes: neutrophil chemotaxis (10)
Aspect: biological process
Evidence codes: IBA biological aspect of ancestor; ISS sequence or structural similarity

Genes annotated directly (1):
- jagn1 (jagunal homolog 1): acts upstream of or within, ISS

Genes annotated directly: involved in, IBA (10):
- LOC101731793 (uromodulin)
- LOC101732853 (uromodulin)
- LOC116406496 (uromodulin-like)
- LOC116407732 (uromodulin-like)
- LOC116407813 (uromodulin-like)
- LOC116407814 (uromodulin-like)
- LOC116408688 (pancreatic secretory granule membrane major glycoprotein GP2-like)
- thdl17 (thyroid hormone down-regulated protein (gene 17))
- umod (uromodulin, gene 1)
- umod.3 (uromodulin (uromucoid, Tamm-Horsfall glycoprotein), gene 3)

Further genes annotated to more specific terms (10):
aplnr, pikfyve, LOC116406955, lgals3, agtr1, itgb2, LOC101733812, agtr2, LOC100496148, cxcr2
